# Gigantism

Organism: Homo sapiens
Source: Rat Genome Database disease ontology annotations
Evidence codes: IAGP association of genotype and phenotype; ISO sequence orthology

The condition of accelerated and excessive GROWTH in children or adolescents who are exposed to excess HUMAN GROWTH HORMONE before the closure of EPIPHYSES. It is usually caused by somatotroph hyperplasia or a GROWTH HORMONE-SECRETING PITUITARY ADENOMA. These patients are of abnormally tall stature, more than 3 standard deviations above normal mean height for age.

Genes annotated directly (2):
- ANKRD26 (ankyrin repeat domain 26): ISO PMID:18162531
- NSD1 (nuclear receptor binding SET domain protein 1): IAGP PMID:16222665

Further genes annotated to more specific terms (10):
- RNF125 (ring finger protein 125)
- OFD1 (OFD1 centriole and centriolar satellite protein)
- FIBP (FGF1 intracellular binding protein)
- MED12 (mediator complex subunit 12)
- GPC4 (glypican 4)
- PTCHD1 (patched domain containing 1)
- GPC3 (glypican 3)
- H1-4 (H1.4 linker histone, cluster member)
- DNMT3A (DNA methyltransferase 3 alpha)
- RETSAT (retinol saturase)

Identifier: DOID:9006084
Synonyms: Pituitary Gigantism
Parent terms: is a bone development disease; is a hyperpituitarism; is a Endocrine Bone Diseases
Child terms with annotated genes: Simpson-Golabi-Behmel syndrome type 1 (5); Tatton-Brown-Rahman syndrome (2); Tenorio Syndrome (1); Rahman Syndrome (1); THAUVIN-ROBINET-FAIVRE SYNDROME (1)
